Organism: Homo sapiens
Source: Harmonizome dataset GAD Gene-Disease Associations
Set type: disease
Association: gene-disease associations curated from genetic association studies
Measurement: genetic association by data aggregation from genome-wide association and other genetic association studies

Genes (11):
- ABCC1 (ATP binding cassette subfamily C member 1 (ABCC1 blood group))
- TYMS (thymidylate synthetase)
- MTHFR (methylenetetrahydrofolate reductase)
- HLA-DPB1 (major histocompatibility complex, class II, DP beta 1)
- TET2 (tet methylcytosine dioxygenase 2)
- CYP2B6 (cytochrome P450 family 2 subfamily B member 6)
- SHMT1 (serine hydroxymethyltransferase 1)
- BRD7 (bromodomain containing 7)
- MTR (5-methyltetrahydrofolate-homocysteine methyltransferase)
- FLT3 (fms related receptor tyrosine kinase 3)
- NQO1 (NAD(P)H quinone dehydrogenase 1)

Gene set: leukemia, myeloid, acute; precursor cell lymphoblastic leukemia-lymphoma
disease cluster belonging to disease group cancer (Genetic Association Database)
